# regulation of T cell chemotaxis

Organism: Bos taurus
Source: Gene Ontology annotations
Aspect: biological process
Evidence codes: IEA electronic annotation

Any process that modulates the rate, frequency or extent of T cell chemotaxis. T cell chemotaxis is the directed movement of a T cell in response to an external stimulus.

Genes annotated directly (1):
- CXCL10 (C-X-C motif chemokine ligand 10): involved in, IEA

Further genes annotated to more specific terms (7):
A0AAA9TJD5, ADAM10, ADAM17, CCL5, OXSR1, WNK1, WNT5A

Identifier: GO:0010819
Parent terms: is a regulation of lymphocyte chemotaxis; is a regulation of T cell migration
Regulates: regulates T cell chemotaxis
Child terms with annotated genes: positive regulation of T cell chemotaxis (7)
